Organism: Mus musculus
Source: miEAA, NPInter mature

microRNAs (9):
mmu-miR-764-3p, mmu-miR-30c-1-3p, mmu-miR-6240, mmu-miR-1938, mmu-miR-541-5p, mmu-miR-30c-2-3p, mmu-miR-705, mmu-miR-709, mmu-miR-695

microRNA set: Faf2
